Organism: Homo sapiens
Source: Enrichr library Orphanet Augmented 2021
Set type: genes associated with a disease
Resource: http://www.orphadata.org/

Genes (102):
AC018755 ADGRE3 ADGRG3 AIF1 ALAS2 APOBR AQP9 ARHGAP25 ARHGAP30 ARHGAP9 ASPRV1 ATG16L2 C11orf21 C3orf86P CCR2 CD1A CD1C CD244 CD300A CD300LB CD3E CD52 CD79B CEACAM3 CEACAM4
CEBPE CFP CLC CLEC10A CLEC12B CSF2RB CSF3R CXCR1 CXCR2 CXorf65 CYTH4 DOK2 DPEP2 FCER1A FCGR3B FES FGFBP2 FGR FPR2 FUT7 GIMAP6 GPSM3 GRAP2 GYPC HAL
HCAR3 HSPA7 IL16 IL18RAP ITGAM JAML KCNK7 KRT1 KRT72 KRT73 LAPTM5 LCP2 LILRA1 LILRB2 LIPN LSP1 LYL1 MMP25 MNDA MPZ MYO1F NCF1B NCF1C NCF4 NFAM1
NKG7 NOD2 NRROS OR52K3P P2RX1 PIK3R6 PSTPIP1 RAB44 RASGRP4 RNASE6 RPL7AP64 S100A12 S100A8 S1PR4 SELPLG SIGLEC5 SIT1 SLC46A2 SPI1 TAGAP THEMIS2 TIPE2 TLR8 TREML2 TYROBP
VNN2 WAS

Gene set: Palmoplantar keratoderma-hereditary motor and sensory neuropathy syndrome ORPHA:538574
